Respiration Disorders
Homo sapiens, Harmonizome dataset HuGE Navigator Gene-Phenotype Associations

Set type: phenotype
Association: gene-phenotype associations by automated GWAS curation
Measurement: genetic association by text-mining

Genes (8):
- GSTT1 (glutathione S-transferase theta 1)
- IL5RA (interleukin 5 receptor subunit alpha)
- GSTP1 (glutathione S-transferase pi 1)
- SLC6A4 (solute carrier family 6 member 4)
- ADRB1 (adrenoceptor beta 1)
- GSTM1 (glutathione S-transferase mu 1)
- MUC7 (mucin 7, secreted)
- ADRB2 (adrenoceptor beta 2)
